Organism: Mus musculus (genes given as human orthologs)
Source: Harmonizome dataset ChEA Transcription Factor Binding Site Profiles
Set type: transcription factor binding site profile
Association: gene-transcription factor binding site profile associations from low-throughput or high-throughput transcription factor functional studies
Measurement: association by data aggregation

Genes (76):
ZNF322, CHL1, SMO, PPP1R9A, PATZ1, MDGA2, LARS2, KDELR1, SOCS6, ZC3H7A, PSMD3, HM13, PLXNC1, TFAP4, LITAF, CRPPA, MID1, PDE1C, PKD1, PGK1, DLGAP2, CADPS, PRCC, LRP1B, DIS3L,
ABHD6, GREB1, KIF26B, PTPRM, HSD11B1, ZSCAN10, INO80D, ATXN7L3B, BBOX1, MYO3A, PCBP2, RNF7, KCNH1, MCM10, LAMA1, KCTD16, FILIP1L, ZFX, SORCS1, PAFAH1B1, CDK5RAP2, ROS1, TMPRSS9, CLK3, SULF2,
DOP1B, WWOX, HS6ST3, CDK8, ROR2, SALL4, BARD1, KIAA0825, HECTD1, TENT5C, C17orf67, SFI1, IMMP2L, GRIA1, RIMS1, EIF4ENIF1, TRHDE, TCP10L3, NEDD4L, TMEM125, MAP2K6, NALCN, PPP2R2B, WNT7B, USP6NL,
VCP

Gene list: ZFP322A-24550733-MESC-MOUSE
Study: PMID:24550733
